# regulation of ATP metabolic process

Organism: Arabidopsis thaliana
Source: Gene Ontology annotations
Aspect: biological process
Evidence codes: IMP mutant phenotype

Any process that modulates the frequency, rate or extent of ATP metabolic process.

Genes annotated directly (1):
- AT2G42080 (Chaperone DnaJ-domain superfamily protein): acts upstream of or within, IMP PMID:23494613

Further genes annotated to more specific terms (2):
WRI1, SNF4

Identifier: GO:1903578
Synonyms: regulation of ATP metabolism
Parent terms: is a regulation of purine nucleotide metabolic process
Regulates: regulates ATP metabolic process
Child terms with annotated genes: regulation of glycolytic process (2)
